Organism: Homo sapiens
Source: Harmonizome dataset DisGeNET Gene-Disease Associations
Set type: disease
Association: gene-disease associations curated from genetic association studies
Measurement: genetic association by data aggregation from genome-wide association and other genetic association studies

Genes (29):
MMP20, CXCL8, LRRCC1, CD2AP, SCLT1, MTRR, MTR, ANLN, ELK4, ALOX15, MMP9, TUFT1, TNF, ELK3, CA6, LCN2, DEFB4A, DEFB4B, PSAP, IL6, AGRP, MBL2, TIMP1, DAG1, LTF,
TIMP2, KLK4, ARTN, PTPRH

Set: Early Childhood Caries
Link: https://www.disgenet.org/browser/0/1/0/C3714731
